connective tissue replacement involved in inflammatory response wound healing (GO:0002248)
Homo sapiens, miEAA, GO Annotations indirect mature

microRNAs (128):
- hsa-miR-155-5p
- hsa-miR-27a-3p
- hsa-miR-4749-5p
- hsa-let-7a-5p
- hsa-miR-744-5p
- hsa-miR-3153
- hsa-miR-422a
- hsa-miR-3668
- hsa-let-7b-5p
- hsa-miR-4464
- hsa-miR-2682-5p
- hsa-miR-4282
- hsa-miR-6806-5p
- hsa-miR-625-3p
- hsa-miR-1322
- hsa-miR-199b-5p
- hsa-miR-329-5p
- hsa-miR-153-5p
- hsa-miR-4799-5p
- hsa-miR-509-5p
- hsa-miR-449c-5p
- hsa-miR-935
- hsa-miR-5089-3p
- hsa-miR-5681b
- hsa-miR-18b-5p
- hsa-miR-6807-3p
- hsa-miR-142-5p
- hsa-miR-6843-3p
- hsa-miR-633
- hsa-miR-211-5p
- hsa-miR-4463
- hsa-miR-106b-3p
- hsa-miR-6778-3p
- hsa-miR-1193
- hsa-miR-6790-3p
- hsa-miR-6893-5p
- hsa-miR-106b-5p
- hsa-miR-640
- hsa-miR-590-5p
- hsa-miR-186-5p
- hsa-miR-558
- hsa-miR-378a-5p
- hsa-miR-106a-5p
- hsa-miR-4499
- hsa-miR-5094
- hsa-miR-4748
- hsa-miR-4796-3p
- hsa-miR-20a-5p
- hsa-miR-4470
- hsa-miR-6815-3p
- hsa-miR-574-3p
- hsa-miR-6739-5p
- hsa-miR-4466
- hsa-miR-519d-3p
- hsa-miR-1910-3p
- hsa-miR-3662
- hsa-miR-548ah-5p
- hsa-miR-17-5p
- hsa-miR-151a-3p
- hsa-miR-210-3p
- hsa-miR-199a-5p
- hsa-miR-21-5p
- hsa-miR-6755-5p
- hsa-miR-29b-1-5p
- hsa-miR-515-3p
- hsa-miR-433-3p
- hsa-miR-6821-3p
- hsa-miR-299-5p
- hsa-miR-200c-5p
- hsa-miR-3160-3p
- hsa-miR-429
- hsa-miR-6511a-5p
- hsa-miR-144-3p
- hsa-miR-877-3p
- hsa-miR-589-3p
- hsa-miR-3121-3p
- hsa-miR-93-5p
- hsa-miR-22-3p
- hsa-miR-20b-5p
- hsa-miR-6808-5p
- hsa-miR-4487
- hsa-miR-497-3p
- hsa-miR-6848-3p
- hsa-miR-185-5p
- hsa-miR-29b-3p
- hsa-miR-146a-5p
- hsa-miR-145-5p
- hsa-miR-106a-3p
- hsa-miR-663a
- hsa-miR-576-3p
- hsa-miR-1976
- hsa-miR-15b-5p
- hsa-miR-186-3p
- hsa-miR-19b-3p
- hsa-miR-34b-5p
- hsa-miR-509-3-5p
- hsa-miR-494-3p
- hsa-miR-3074-3p
- hsa-miR-138-5p
- hsa-miR-324-3p
- hsa-miR-8055
- hsa-miR-3128
- hsa-miR-889-3p
- hsa-miR-4662a-5p
- hsa-miR-519c-3p
- hsa-miR-5692a
- hsa-miR-18a-5p
- hsa-miR-3659
- hsa-miR-33a-5p
- hsa-miR-4706
- hsa-miR-217-5p
- hsa-miR-107
- hsa-miR-4735-3p
- hsa-miR-940
- hsa-miR-4418
- hsa-miR-526b-3p
- hsa-miR-122-5p
- hsa-miR-24-3p
- hsa-miR-33b-3p
- hsa-miR-6733-5p
- hsa-miR-675-5p
- hsa-miR-338-3p
- hsa-miR-3609
- hsa-miR-519e-3p
- hsa-miR-130a-3p
- hsa-miR-150-5p
- hsa-miR-138-1-3p
- hsa-miR-424-5p
